GO term: Gly-tRNA(Ala) deacylase activity
Species: Danio rerio
Database: Gene Ontology annotations
Description: Catalysis of the reaction: glycyl-tRNA(Ala) + H2O = tRNA(Ala) + glycine + H+.
Identifier: GO:0106026
Parent terms: is a aminoacyl-tRNA deacylase activity
Aspect: molecular function
Evidence codes: IDA direct assay; IEA electronic annotation

Genes annotated directly (1):
- dtd1 (D-aminoacyl-tRNA deacylase 1): enables, IDA PMID:28362257; IEA
